Disease: Infection of bone
Species: Homo sapiens
Database: DisGeNET, all sources
UMLS: C2242472
Class: Disease or Syndrome

Score below 0.1, mostly text-mined (11):
TNF, AMBP, CRP, DEFB4A, ITGB2, MAP2K1, CCL2, SPINK1, TLR2, IL37, DEFB4B
